# purine-nucleoside phosphorylase activity

Organism: Danio rerio
Source: Gene Ontology annotations
Aspect: molecular function
Evidence codes: IBA biological aspect of ancestor; IEA electronic annotation

Catalysis of the reaction: purine nucleoside + phosphate = purine + alpha-D-ribose 1-phosphate.

Genes annotated directly (2):
- lacc1 (laccase domain multifunctional purine nucleosidase 1): enables, IEA
- pnp6 (purine nucleoside phosphorylase 6): enables, IEA; IBA

Further genes annotated to more specific terms (1):
mtap

Identifier: GO:0004731
Parent terms: is a pentosyltransferase activity
Child terms with annotated genes: S-methyl-5-thioadenosine phosphorylase activity (2)
